Disease: developmental dysplasia of the hip 1
Species: Xenopus laevis
Database: Alliance of Genome Resources disease annotations
Description: A developmental dysplasia of the hip that is characterized by a shallow hip socket and that has material basis in variation in the chromosomal region 13q22.
Identifier: DOID:0060931
Synonyms: DDH1
Parent terms: is a autosomal dominant disease; is a developmental dysplasia of the hip
Evidence codes: IEA electronic annotation

Associated genes (2):
- gdf5.L (growth differentiation factor 5 L homeolog): implicated via orthology, IEA based on GDF5 (Hsa)
- gdf5.S (growth differentiation factor 5 S homeolog): implicated via orthology, IEA based on GDF5 (Hsa)
